PMC12103066-FEBS-292-2688-s001.pdf-16-REST_REST
Homo sapiens, Harmonizome dataset Rummagene Transcription Factor Associations 2026

Study: PMC12103066
Set type: transcription factor
Association: gene-transcription factor associations from automated text-mining of biomedical literature
Measurement: association by text-mining

Genes (31):
- AIP (AHR interacting HSP90 co-chaperone)
- ARHGAP18 (Rho GTPase activating protein 18)
- ARHGDIB (Rho GDP dissociation inhibitor beta)
- BID (BH3 interacting domain death agonist)
- CLCN4 (Cl-/H+ antiporter 4)
- DHTKD1 (dehydrogenase E1 and transketolase domain containing 1)
- DOT1L (DOT1 like histone lysine methyltransferase)
- FAM91A1 (family with sequence similarity 91 member A1)
- GDI1 (GDP dissociation inhibitor 1)
- GLRX3 (glutaredoxin 3)
- GMIP (GEM interacting protein)
- GPN2 (GPN-loop GTPase 2)
- KRT7 (keratin 7)
- MCM4 (minichromosome maintenance complex component 4)
- MTX2 (metaxin 2)
- NCOA2 (nuclear receptor coactivator 2)
- NUTF2 (nuclear transport factor 2)
- ODC1 (ornithine decarboxylase 1)
- PBDC1 (polysaccharide biosynthesis domain containing 1)
- PIGG (phosphatidylinositol glycan anchor biosynthesis class G (EMM blood group))
- PTPN2 (protein tyrosine phosphatase non-receptor type 2)
- RARS1 (arginyl-tRNA synthetase 1)
- RIC8B (RIC8 guanine nucleotide exchange factor B)
- RNF111 (ring finger protein 111)
- SPAG7 (sperm associated antigen 7)
- TIMM13 (translocase of inner mitochondrial membrane 13)
- TOMM5 (translocase of outer mitochondrial membrane 5)
- TTC7A (tetratricopeptide repeat domain 7A)
- UBLCP1 (ubiquitin like domain containing CTD phosphatase 1)
- ZKSCAN5 (zinc finger with KRAB and SCAN domains 5)
- ZMPSTE24 (zinc metallopeptidase STE24)
